# NRAGE signals death through JNK

Organism: Homo sapiens
Source: Harmonizome dataset Reactome Pathways 2024
Set type: pathway
Association: protein-pathway associations from curated pathways
Measurement: association by literature curation

Genes (59):
- MCF2 (MCF.2 cell line derived transforming sequence)
- TRIO (trio Rho guanine nucleotide exchange factor)
- ARHGEF9 (Cdc42 guanine nucleotide exchange factor 9)
- MAPK8 (mitogen-activated protein kinase 8)
- RASGRF2 (Ras protein specific guanine nucleotide releasing factor 2)
- ARHGEF37 (Rho guanine nucleotide exchange factor 37)
- ARHGEF4 (Rho guanine nucleotide exchange factor 4)
- FGD2 (FYVE, RhoGEF and PH domain containing 2)
- ARHGEF10L (Rho guanine nucleotide exchange factor 10 like)
- ARHGEF6 (Rac/Cdc42 guanine nucleotide exchange factor 6)
- MCF2L (MCF.2 cell line derived transforming sequence like)
- ITSN1 (intersectin 1)
- TIAM1 (TIAM Rac1 associated GEF 1)
- ARHGEF33 (Rho guanine nucleotide exchange factor 33)
- FGD3 (FYVE, RhoGEF and PH domain containing 3)
- ARHGEF1 (Rho guanine nucleotide exchange factor 1)
- MAGED1 (MAGE family member D1)
- ARHGEF5 (Rho guanine nucleotide exchange factor 5)
- ARHGEF19 (Rho guanine nucleotide exchange factor 19)
- BAD (BCL2 associated agonist of cell death)
- VAV2 (vav guanine nucleotide exchange factor 2)
- FGD4 (FYVE, RhoGEF and PH domain containing 4)
- GNA13 (G protein subunit alpha 13)
- ARHGEF39 (Rho guanine nucleotide exchange factor 39)
- AATF (apoptosis antagonizing transcription factor)
- FGD1 (FYVE, RhoGEF and PH domain containing 1)
- ARHGEF17 (Rho guanine nucleotide exchange factor 17)
- BCL2L11 (BCL2 like 11)
- ARHGEF26 (Rho guanine nucleotide exchange factor 26)
- ARHGEF11 (Rho guanine nucleotide exchange factor 11)
- ARHGEF16 (Rho guanine nucleotide exchange factor 16)
- NET1 (neuroepithelial cell transforming 1)
- VAV3 (vav guanine nucleotide exchange factor 3)
- SOS2 (SOS Ras/Rho guanine nucleotide exchange factor 2)
- ECT2 (epithelial cell transforming 2)
- ARHGEF40 (Rho guanine nucleotide exchange factor 40)
- ARHGEF12 (Rho guanine nucleotide exchange factor 12)
- KALRN (kalirin RhoGEF kinase)
- PLEKHG5 (pleckstrin homology and RhoGEF domain containing G5)
- NGEF (neuronal guanine nucleotide exchange factor)
- NGFR (nerve growth factor receptor)
- ARHGEF15 (Rho guanine nucleotide exchange factor 15)
- ARHGEF18 (Rho/Rac guanine nucleotide exchange factor 18)
- VAV1 (vav guanine nucleotide exchange factor 1)
- AKAP13 (A-kinase anchoring protein 13)
- ARHGEF3 (Rho guanine nucleotide exchange factor 3)
- ABR (ABR activator of RhoGEF and GTPase)
- ARHGEF2 (Rho/Rac guanine nucleotide exchange factor 2)
- TIAM2 (TIAM Rac1 associated GEF 2)
- PREX1 (phosphatidylinositol-3,4,5-trisphosphate dependent Rac exchange factor 1)
- RAC1 (Rac family small GTPase 1)
- OBSCN (obscurin, cytoskeletal calmodulin and titin-interacting RhoGEF)
- ARHGEF7 (Rho guanine nucleotide exchange factor 7)
- PLEKHG2 (pleckstrin homology and RhoGEF domain containing G2)
- ARHGEF35 (Rho guanine nucleotide exchange factor 35)
- ARHGEF10 (Rho guanine nucleotide exchange factor 10)
- ARHGEF38 (Rho guanine nucleotide exchange factor 38)
- SOS1 (SOS Ras/Rac guanine nucleotide exchange factor 1)
- NGF (nerve growth factor)

Link: https://reactome.org/PathwayBrowser/#/R-HSA-193648
